Disease: Joubert Syndrome 2
Species: Homo sapiens
Database: Rat Genome Database disease ontology annotations
Description: A Joubert syndrome characterized by molar tooth sign on brain MRI, hypotonia, developmental delay, oculomotor apraxia, and breathing abnormalities that has material basis in mutation in the TMEM216 gene on chromosome 11q12.2.
Identifier: DOID:0110988
Synonyms: Cerebellooculorenal syndrome 2; CORS2; JBTS2; JOUBERT SYNDROME TYPE 2
Parent terms: is a Joubert syndrome; is a cystic kidney disease; is a Eye Abnormalities
Evidence codes: EXP inferred from experiment; IAGP association of genotype and phenotype

Genes annotated directly (1):
- TMEM216 (transmembrane protein 216): EXP from CTD; IAGP from ClinVar; IAGP from OMIM; 6 more
